Organism: Homo sapiens
Source: Probes & Drugs

Targets (10):
- CSNK1A1 (casein kinase 1 alpha 1): inhibitor; biochemical pActivity 6.52
- CSNK1D (casein kinase 1 delta): inhibitor; biochemical pActivity 6.52
- CSNK1E (casein kinase 1 epsilon): biochemical pActivity 6.76
- CSNK1G1 (casein kinase 1 gamma 1): biochemical pActivity 6.52
- CSNK1G2 (casein kinase 1 gamma 2): biochemical pActivity 6.52
- CSNK2A1 (casein kinase 2 alpha 1): biochemical pActivity 6.7
- HHP1: biochemical pActivity 6.7
- MAPK14 (mitogen-activated protein kinase 14): biochemical pActivity 5.08
- PRKD1 (protein kinase D1): biochemical pActivity 5.04
- TGFBR1 (transforming growth factor beta receptor 1): biochemical pActivity 6.3

Compound: D 4476
